# BL9701 (CAMK1D)

Organism: Homo sapiens
Source: Harmonizome dataset NURSA Protein Complexes
Set type: protein complex
Association: protein-protein complex associations by identification of protein in complex recovered using IP-MS
Measurement: protein complex by immuno-precipitation followed by mass spectrometry

Genes (66):
ACTB, ACTL6A, ADAM21, C4A, CAMK1D, CARM1, CCT8, CLTC, DCD, DDB1, DDX17, DSG1, DSP, EEF1A1, EEF1G, EIF4A1, EXOSC4, FLNA, GTF2I, HDAC1, HNRNPU, HSP90AA1, HSP90AB1, HSPA1A, HSPA1L,
HSPA5, HSPA6, HSPA8, HSPB1, HSPD1, LMNA, LYZ, MAD1L1, MATR3, MSH2, NDRG1, NFIC, NUCLEOLIN, NUMA1, PARP1, PCBP1, PCBP2, PCDHA6, PPP1CB, PPP1R12A, PTBP1, RBBP4, RFC4, RPS2, RUVBL1,
RUVBL2, SEPTIN9, SFPQ, STX2, TARDBP, TLN1, TOP2A, TRIM21, TUBA1C, TUBB, TUBB4B, TUBG1, TUBGCP2, TUBGCP3, UBE2L6, UBQLN1
